Mitochondrial complex iv subunits (MCIV)
Drosophila melanogaster, FlyBase gene groups

Identifier: FBgg0000488
Parent terms: subgroup of Oxidoreduction-driven transmembrane transporters (OXRED-TMT); subgroup of Oxidative phosphorylation functional groups (OXPHOS)
Child terms with annotated genes: Mitochondrial complex iv - supernumerary subunits (MCIV-S) (19); Mitochondrial complex iv - core subunits (MCIV-C) (3)

Mitochondrial complex iv - supernumerary subunits (MCIV-S) (19):
COX4, COX4L, COX5A, COX5B, COX5BL, COX6AL, COX6AL2, COX6B, COX6CL, COX7A, COX7AL, COX7AL2, COX7B, COX7C, COX7CL, COX8, cype, levy, ND-MLRQ

Mitochondrial complex iv - core subunits (MCIV-C) (3):
- mt:CoII (mitochondrial Cytochrome c oxidase subunit II)
- mt:CoIII (mitochondrial Cytochrome c oxidase subunit III)
- mt:CoI (mitochondrial Cytochrome c oxidase subunit I)
